Gene list: pattern of transgene expression variant WBPhenotype:0000961
Species: Caenorhabditis elegans
Database: WormEnrichr library Phenotypes WormBase 2018
Set type: genes associated with a phenotype

Genes (979):
21ur-15583, aars-1, aat-4, abi-1, acdh-13, acdh-4, act-1, act-2, act-3, act-5, ada-2, adk-1, adsl-1, adss-1, aex-5, aff-1, agef-1, ahcy-1, air-2, ajm-1, algn-11, alh-13, alh-6, amo-1, amo-2,
ani-1, ant-1.3, ant-1.4, apc-17, apc-2, apr-1, apx-1, arl-1, arp-1, arx-2, asd-2, asna-1, asns-1, atad-3, atg-2, atg-3, atp-2, attf-3, B0280.17, B0280.9, baf-1, bar-1, bcs-1, bec-1, bed-1,
bli-1, bli-3, bli-5, bop-1, brf-1, btbz-2, bub-1, bud-13, bud-31, bus-24, byn-1, C03D6.1, C06A5.3, C07D8.2, C07H6.10, C08F8.2, C16A3.5, C16A3.6, C16C10.1, C18A3.3, C23H3.5, C24H11.2, C25A1.16, C26F1.3, C27F2.4,
C29F9.8, C29F9.9, C34C12.8, C37C3.2, C37H5.5, C43E11.9, C43H6.4, C47E12.2, C48B4.9, C48B6.2, C49A1.1, C49C3.3, C50F4.12, C50F4.4, C53H9.2, cal-6, capg-2, cbd-1, cbp-1, cbp-3, ccdc-55, ccf-1, cchl-1, ccnk-1, cct-1,
cct-2, cct-3, cct-4, cct-5, cct-7, cct-8, cdc-14, cdc-25.2, cdc-37, cdc-42, cdc-48.3, cdc-6, cdk-1, cdk-12, cdk-8, cdt-2, ceh-14, ceh-20, ceh-22, ceh-34, ceh-6, cel-1, cgh-1, chc-1, chp-1,
cki-1, clec-38, clpp-1, clsp-1, cmd-1, cmtr-1, col-108, col-117, col-125, col-3, copa-1, copb-1, copb-2, copg-1, copz-1, cox-11, cox-6B, cpar-1, cpf-1, cpf-2, cpr-9, cpsf-1, cpsf-4, crn-1, crn-3,
ctps-1, cul-1, cul-2, cwc-15, cyb-3, cyc-2.1, cyd-1, cyk-1, cyk-4, cyl-1, cytb-5.1, czw-1, D1046.2, D2030.2, D2030.3, dab-1, dad-1, dars-1, daz-1, dbr-1, dcaf-1, dcaf-13, dcp-66, ddb-1, ddx-15,
ddx-23, ddx-46, deb-1, dhc-1, die-1, dig-1, div-1, dlat-1, dlc-1, dli-1, dlst-1, dmd-5, dnj-21, dnj-22, dnj-8, dohh-1, dpy-10, dpy-11, dpy-13, dpy-17, dpy-18, dpy-2, dpy-3, dpy-4, dpy-5,
dpy-7, dpy-8, dpy-9, dsh-2, dut-1, dyci-1, dyn-1, E02H1.1, ears-2, eas-1, ech-1.2, ect-2, eef-1B.1, efl-3, efr-3, egas-3, egl-15, egl-38, egl-43, egl-44, egl-45, egl-46, egl-5, eif-1.A, eif-2Bbeta,
eif-2Bdelta, eif-2Bgamma, eif-3.B, eif-3.D, eif-3.E, eif-3.F, eif-3.H, eif-6, ekl-4, elac-2, elc-1, emb-27, emb-9, emc-1, emc-2, enol-1, enpl-1, epc-1, epg-2, epg-6, epg-8, epi-1, epn-1, eps-8, erfa-1,
erfa-3, erm-1, erp-44.1, evl-14, evl-18, exos-3, exos-4.1, exos-7, exos-9, F07E5.5, F10E7.5, F10E7.6, F10E9.4, F10E9.5, F13A2.3, F13H8.2, F16B4.5, F16B4.6, F19B6.1, F20D6.11, F23B12.7, F23F1.5, F23H11.2, F25H2.4, F25H5.10,
F25H8.2, F26A10.2, F26E4.4, F27C1.3, F28E10.4, F29A7.6, F29B9.8, F30A10.9, F31C3.6, F31D4.2, F34D10.3, F36A2.9, F37C12.14, F39G3.5, F42C5.9, F44G4.1, F46B6.6, F49C12.12, F52C6.12, F52C6.13, F53B2.1, F53B2.10, F53E2.2, F53H1.4, F54C9.9,
F54D1.6, F54D5.5, F55F10.1, F55F8.2, F55F8.3, F56A8.5, F56B3.4, F57B10.8, F58B3.4, fars-1, fat-2, fat-6, fat-7, fath-1, fbf-1, fbf-2, fbxa-76, fkh-6, fog-3, fos-1, frm-10, ftt-2, fubl-4, fum-1, fzy-1,
garr-1, gars-1, gas-1, gbf-1, gei-4, gex-3, gfi-2, gfm-1, ggtb-1, gkow-1, glb-4, gld-1, gld-2, gldi-1, gldi-11, gldi-7, glp-1, glp-4, gon-1, gop-2, gop-3, gpn-1, gpr-1, gpr-2, grdn-1,
gsa-1, gsk-3, gtf-2E1, gtf-2E2, gtf-2F1, gtf-2F2, gtf-2H1, guk-1, gut-2, H06I04.3, H35B03.2, ham-3, haps-1, hars-1, hcp-4, hcp-6, hda-1, helq-1, hic-1, him-1, him-10, him-14, him-4, his-31, hlh-12,
hlh-3, hmg-1.2, hmg-4, hmgr-1, hmgs-1, hmp-2, hmr-1, hpo-19, hpo-31, hpo-41, hprt-1, hrg-13, hrpu-1, hsf-1, hsf-2, hsp-1, hsp-110, hsp-3, hsp-60, iars-1, iars-2, icd-1, icd-2, icln-1, icp-1,
idha-1, ifb-1, iff-2, ify-1, imb-2, imb-3, ina-1, ints-1, ints-6, ints-7, inx-11, inx-8, inx-9, itr-1, jph-1, K03B4.1, K04C2.2, K04G7.1, K07F5.14, K08E5.4, K08F9.4, K09C8.2, K12H4.5, K12H6.2, kbp-3,
kdin-1, kin-2, kin-21, kle-2, klf-3, klp-19, knl-2, knl-3, kvs-1, lag-2, lam-2, ldb-1, lelo-4, leo-1, let-19, let-23, let-268, let-355, let-4, let-504, let-526, let-60, let-607, let-611, let-711,
let-716, let-765, let-805, let-92, letm-1, lgl-1, lig-1, lin-1, lin-12, lin-17, lin-18, lin-23, lin-29, lin-40, lin-41, lin-42, lin-44, lin-49, lin-54, lin-59, lin-7, lit-1, lmn-1, lon-1, lon-2,
lon-3, lpd-2, lpd-6, lpin-1, lpl-1, lpr-5, lsm-4, lsy-12, M117.3, map-2, maph-1.1, mar-1, marc-2, mat-1, mat-3, mbk-2, mcm-3, mcm-4, mcm-5, mcm-6, mdh-2, mdt-15, mdt-17, mdt-22, mdt-26,
mdt-30, mec-3, mel-11, mel-32, mel-46, mep-1, metr-1, mev-1, mex-5, mex-6, mfap-1, mig-15, mig-22, mig-38, mig-6, mlt-2, mma-1, mml-1, moa-2, mog-1, mog-4, mog-7, mom-2, mom-5, mps-1,
mrpl-1, mrpl-10, mrpl-11, mrpl-17, mrpl-2, mrpl-23, mrpl-24, mrpl-4, mrpl-42, mrpl-48, mrpl-50, mrpl-51, mrpl-54, mrps-11, mrps-16, mrps-18.C, mrps-18B, mrps-18C, mrps-2, mrps-21, mrps-22, mrps-23, mrps-27, mrps-5, mrps-9,
msh-4, mtm-1, mtr-4, mua-6, mup-2, mup-4, mus-81, myo-3, mys-1, natc-1, nath-10, ncbp-1, ncbp-2, ndab-1, ndk-1, ndub-3, ndub-6, nduc-2, nduf-2.2, nduf-9, nfyc-1, nhr-49, nhr-61, nhr-67, nifk-1,
nipi-3, nkb-1, nmt-1, nmy-2, nobh-1, noca-1, nog-1, nol-14, nol-16, nol-53, nol-58, nola-3, nos-2, npl-4.1, npl-4.2, npp-1, npp-11, npp-20, npp-4, npp-6, npp-8, npp-9, nrf-6, nsf-1, ntl-2.1,
nuo-2, nuo-6, nxt-1, orc-1, osm-5, ostd-1, oxa-1, paa-1, pab-1, pabp-2, pafo-1, pal-1, par-1, par-2, par-3, par-4, par-5, par-6, pars-1, pars-2, pas-3, pas-4, pat-10, pat-2, pat-4,
pax-2, pbs-2, pdcd-2, pdha-1, penr-1, pes-7, pes-8, pfd-6, pha-4, pho-1, pie-1, pigs-1, piki-1, pkc-3, plc-3, plk-1, pmlr-1, pmt-1, pold-1, pold-2, pop-1, popl-1, popl-7, ppcd-1, pri-1,
pri-2, pro-1, pro-2, pro-3, prp-19, prp-21, prp-3, prp-38, prp-40, prp-6, prp-8, prp-9, psf-2, psf-3, ptc-1, ptc-2, ptp-4A2, ptpn-22, pxf-1, R02F2.7, R07H5.9, R186.3, R186.8, rab-1, rab-10,
rab-5, rack-1, rae-1, rap-1, rbm-22, rbm-28, rbm-34, rbmx-2, repo-1, rev-1, rfc-1, rft-1, rft-2, rha-2, rho-1, rhy-1, ric-7, riok-1, rme-2, rme-8, rnp-4, rnp-6, rnr-2, rnt-1, rpa-1,
rpac-19, rpac-40, rpap-2, rpb-11, rpb-6, rpb-7, rpb-8, rpc-1, rpc-2, rpc-25, rpl-12, rpl-18, rpl-23A.2, rpm-1, rpn-10, rpn-6.1, rpn-7, rpn-8, rpoa-12, rpoa-49, rpom-1, rps-18, rps-21, rps-28, rps-29,
rps-8, rrp-1, rskn-1, rsl-24D1, rsp-3, rsp-7, rtfo-1, ruvb-2, sams-4, sams-5, sar-1, sars-2, sart-3, sas-4, sas-5, sas-6, sca-1, scc-3, sco-1, scrm-1, sds-22, sec-11, sec-20, sec-23, sec-24.1,
sec-6, sel-8, sem-5, set-16, sfa-1, sft-4, sftb-1, sftd-3, skn-1, skr-1, skr-18, sly-1, sma-2, smc-3, smgl-1, smgl-2, smo-1, sna-2, sna-3, snap-1, snap-29, snfc-5, sng-1, snpc-3.4, snr-1,
snr-2, snr-4, snr-5, snr-6, snr-7, snrp-3, snu-13, snu-66, soap-1, sor-1, sos-1, sox-2, spcs-1, spcs-2, spcs-3, spd-1, spd-2, spdl-1, spg-7, spot-1, spp-1, sptf-3, sqst-5, sqt-1, sqt-2,
sqt-3, sre-48, srh-49, srpa-68, sru-10, srz-80, ssb-1, stc-1, stim-1, stn-1, str-161, suco-1, sup-26, sur-2, swsn-3, swsn-7, syf-1, syf-2, sys-1, syx-4, syx-5, T01B7.5, T02G5.11, T05H4.4, T07C4.3,
T09A5.5, T14B4.3, T19D2.3, T20B12.3, T20B12.7, T22H9.1, T23D8.3, T24B8.7, T24C4.5, T25G3.3, tads-1, taf-1, taf-5, tag-267, tag-335, tba-2, tba-4, tba-9, tbb-2, tbg-1, tbp-1, tct-1, tfg-1, tftc-3, tin-44,
tin-9.2, tir-1, tkt-1, tlk-1, tln-1, tom-1, tomm-22, top-1, tpxl-1, tra-1, tra-2, trd-1, trm-61A, trmt-10C.2, trmt-6, trr-1, tsfm-1, tsr-2, ttbk-4, ttc-4, ttr-14, uaf-1, uba-1, ubc-7, ugt-59,
ula-1, unc-112, unc-14, unc-15, unc-32, unc-45, unc-52, unc-53, unc-6, unc-60, unc-68, unc-73, unc-97, uri-1, use-1, uso-1, usp-39, usp-48, utp-11, utp-14, vab-10, vab-23, vab-3, vap-2, vars-1,
vep-1, vha-1, vha-10, vha-13, vha-19, vha-2, vha-4, vha-8, vha-9, vps-20, vps-32.2, vps-34, vps-35, vps-37, W03F8.4, W03F9.2, W04D2.4, W06E11.1, wah-1, wbp-2, wdr-46, wee-1.3, wrm-1, xnd-1, xpo-2,
xrn-2, Y110A7A.7, Y111B2A.12, Y111B2A.25, Y19D2B.1, Y39B6A.3, Y39G10AR.9, Y41D4B.11, Y41D4B.4, Y44F5A.1, Y45F10D.7, Y46H3C.4, Y47G6A.15, Y47G6A.5, Y48A6B.3, Y48A6C.1, Y48A6C.4, Y48G1C.8, Y49E10.21, Y49F6B.2, Y53C10A.15, Y53C12B.1, Y54E10A.10, Y54E10BR.2, Y54G11A.17,
Y60A3A.21, Y61A9LA.5, Y62E10A.24, Y65B4A.2, Y69H2.17, Y6B3B.9, Y73B3B.5, Y75B8A.7, Y79H2A.3, Y82E9BR.3, yars-2, yju-2, ykt-6, ZC434.4, zen-4, zfh-2, zipt-11, zipt-7.1, ZK1127.4, ZK512.2, ZK632.2, ZK686.2, ZK686.3, ZK795.3, ZK856.11,
ZK856.19, ZK899.2, znf-593, zyg-9
